Organism: Homo sapiens
Source: ChEA3 tissue library, muscle
Content: genes co-expressed with the factor in samples of this tissue

Co-expressed genes (300):
RNF213 MX2 XRN1 DDX60 SPG11 SPAG9 PARP14 DTX3L DDX60L MX1 RP11-383F6.1 ST7L TAS2R30 BIRC6 RAPGEF6 ZNF451 RTTN INVS IFI44L OAS1 TAS2R64P RNF169 SAMD9L CRLF3 VCPIP1
ZNFX1 POLK SMCHD1 INTS6 MED13 MKLN1 ZBED6 HERC6 AC092881.1 SAMD9 USP45 MAP3K2 RIF1 GDAP2 GBP1 IFIH1 VPS13C HERC5 PNPT1 GBP5 RICTOR TMEM33 OAS3 RIGI ZNF782
FNIP1 ANKRD36 RELCH ZNF460 OAS2 ZBP1 KDM4C UBR5 USP34 ZNF207 ZZZ3 BRWD1 EIF2AK2 SMG1P1 CEP350 ZDHHC4P1 DENND4A ATXN7 PIKFYVE PARP9 RP11-157K17.5 BIRC3 IFI35 SLC10A1 N4BP2L2
ATG7 TENT2 ISG15 EPSTI1 RALGAPA1 THADA TRPM7 TRIP12 ARHGEF12 CPLANE1 ARFGEF1 SP110 RP11-274B21.1 RP11-437B10.1 LNPEP TOR1AIP2 UBR1 TMEM14EP ATAD2B VPS13A RPS6KC1 ZC3H12C NBEAL1 GAPVD1 IFI44
MLH3 DMXL1 PLSCR1 GPATCH2L ZNF233 IFI6 CHD6 HS3ST2 NEK4 RANBP2 ZNF484 ZNF407 ATG2B INO80D TLK2 ZNF638 APLF BRAF NPAT ZBTB20 PPP6R3 CEP128 OTULIN PCNX1 ATP5PBP1
RC3H1 IFIT1 WASHC4 PARP12 ADAM20 MON2 AC003989.4 NUFIP2 PHC3 ZFX CHD9 IFIT3 RP11-474L11.5 ALMS1 IFIT2 SWT1 PCDHGB8P IL7R AHCTF1 ATM KCNRG ZNF654 TAS2R13 ZNF236 CRYBG3
AC002543.2 LCOR RAB11FIP1P1 CENPC BAZ2B LTN1 TLR3 RP11-767L7.2 GPR18 BMP2KL ATR BDP1 AKAP9 TDRD7 KDM5A MAP4K3 SETX THEMIS2 HYCC2 RP11-176H8.1 VPS26BP1 TAC4 SMG1P3 ZNF644 PUS10
PCNX4 MLKL TTC21B ZNF587B PTPRQ ZBTB35 CLDN20 PCF11 SMG1P5 MYO9A SLC60A2 ANKRD36C MLANA SMG1 SNRPGP18 MKRN5P ANKAR USP32 MDM4 FBXL2 ERCC6L2 ATP8A2P2 SENP6 SYNE1 NAA25
DST CTD-2540L5.9 DIAPH2 RP11-578F21.1 PCDHGA8 PLEKHA3 ASH1L SPICE1 KANSL1L ZBTB38 RP11-1029M24.4 RP11-453N18.1 NRSN1 AL109923.1 ITPR2 ZC3HAV1 KMT2C IFI27 HOOK3 RP11-15J10.8 PRELID1P3 ZNF800 CEP295 ISG20 BLTP1
ANKRD17 CPED1 ZNF573 ERBIN WDFY3 RAB27B RP11-9J18.1 UBA6 GBP2 TCP11L2 KIAA0825 RP11-351O1.4 CREBRF AP3B2 SNAPC3 LRRTM2 TAS2R31 DENND4C PDS5A TMTC1 ZNF292 PIGB RLF SAMD8 AC006994.1
VPS13D HEATR5B RP11-775J23.2 PHF3 VPS54 PARP8 USP15 TAS2R18P ANGEL2 RP11-479F13.1 PCDHGB9P RRP8 ORC2 RP11-491H9.3 SENP5 RP11-454F8.2 CACUL1 PHIP RP11-445J14.1 ZNF805 RP11-687F6.4 SPATA31G1 ZNF354B TET2 RP11-214J9.1
LHFPL5 ZNF81 TRIM34 TUT7 CEP85L SCLT1 MEGF11 ZNF814 TNFRSF6B ZNF417 PLAAT2 APOL6 DOP1A ANKRD12 PIK3C3 AIM2 ZNF780B TAP1 CEP192 WDR7 TAS2R43 MFSD1P1 AGO3 UBN2 IKZF2

Transcription factor: NFE2L3 (NFE2 like bZIP transcription factor 3)
